# Congenital Heart Defects, Multiple Types, 7

Organism: Homo sapiens
Source: Rat Genome Database disease ontology annotations
Evidence codes: IAGP association of genotype and phenotype

Genes annotated directly (1):
- FLT4 (fms related receptor tyrosine kinase 4): IAGP from ClinVar; IAGP from OMIM; IAGP from ClinVar PMID:20301417; 2 more

Identifier: DOID:9001525
Synonyms: CHTD7
Parent terms: is a tetralogy of Fallot; is a Congenital Heart Defects, Multiple Types
